GO term: actin cortical patch localization
Species: Candida parapsilosis CDC317
Database: Gene Ontology annotations
Description: Any process in which actin cortical patches are transported to, or maintained in, a specific location. An actin cortical patch is a discrete actin-containing structure found just beneath the plasma membrane in fungal cells.
Identifier: GO:0051666
Synonyms: actin cortical patch localisation; establishment and maintenance of actin cortical patch localization
Parent terms: is a cellular localization
Aspect: biological process
Evidence codes: IEA electronic annotation

Genes annotated directly: acts upstream of or within, IEA (4):
CPAR2_207450, RVS162, SAC6, CPAR2_406220
